Organism: Homo sapiens
Source: Harmonizome
Protein domains predicted for gene products based on sequence similarity to known domain signatures

## DNA topoisomerase, type IA, core domain
Genes: TOP3A, TOP3B

## SHC-transforming protein 3
Genes: SHC3

## ATP-dependent Clp protease proteolytic subunit
Genes: CLPP

## Inositol 1,4,5-trisphosphate/ryanodine receptor
Genes: ITPR1, ITPR2, ITPR3, RYR1, RYR2, RYR3

## Ribosomal RNA small subunit methyltransferase H
Genes: METTL15

## Ubiquitin carboxyl-terminal hydrolase, C-terminal
Genes: USP7

## Pseudouridine synthase, TruD
Genes: PUS7, PUS7L

## BLOC-2 complex, Hps5 subunit
Genes: HPS5

## Uncharacterised protein family UPF0121
Genes: TMEM33

## Uncharacterised protein family, transmembrane-17
Genes: TMEM17, TMEM216, TMEM80

## Rieske iron-sulphur protein
Genes: UQCRFS1

## Ribosomal protein L21e
Genes: RPL21

## Purple acid phosphatase, N-terminal
Genes: ACP7

## Ribosomal protein L5 eukaryotic/L18 archaeal
Genes: RPL5

## Mitotic checkpoint serine/threonine protein kinase Bub1/Mitotic spindle checkpoint component Mad3
Genes: BUB1, BUB1B

## Hepatic lectin, N-terminal
Genes: ASGR1, ASGR2, CLEC10A

## Lysozyme-like protein 5
Genes: SPACA5

## Little elongation complex subunit 2 , C-terminal
Genes: ICE2

## Rap1 Myb domain
Genes: TERF2IP

## FAM209 family
Genes: FAM209A, FAM209B

## UDP-glucose/GDP-mannose dehydrogenase, N-terminal
Genes: UGDH

## FANCD2 opposite strand protein
Genes: FANCD2OS

## Myristoyl-CoA:protein N-myristoyltransferase, C-terminal
Genes: NMT1, NMT2

## Cytochrome c oxidase subunit III domain
Genes: MT-CO3

## Spt5 transcription elongation factor, N-terminal
Genes: SUPT5H

## Peptidase M43, pregnancy-associated plasma-A
Genes: PAPPA, PAPPA2

## CST complex subunit Ten1, animal and plant type
Genes: TEN1

## GRASP55/65 PDZ-like domain
Genes: GORASP1, GORASP2

## Annexin, type XIII
Genes: ANXA13

## Caudal-like activation domain
Genes: CDX1, CDX2, CDX4


Collection: InterPro Predicted Protein Domain Annotations
